# JHH4

Organism: Homo sapiens
Source: Harmonizome dataset CCLE Cell Line Gene CNV Profiles
Set type: cell line
Association: gene-cell line associations by copy number variation of gene across cell lines
Measurement: copy number variation by microarray

cell line derived from liver (Cancer Cell Line Encyclopedia)

High copy number (281):
ABCA5, SEMA3A, SEMA3E, ICA1L, SAMD9L, SAMD9, CLDN12, CFAP69, STEAP2, STEAP1, DPY19L2P4, GTPBP10, MIR5692A1, TBC1D3H, PTPRN2, FAM133B, MTERF1, LRRD1, AKAP9, CYP51A1, FZD1, CDK6, MGC16142, RBM48, KRIT1,
GATAD1, PEX1, ANKIB1, CWF19L2, CDK14, VCX3B, TBC1D3C, HEPACAM2, TFPI2, GNGT1, GNG11, BET1, TBC1D3B, VPS50, MIR4652, MIR653, MIR489, CALCR, ZNF468, COL1A2, PEG10, CASD1, SGCE, PDK4, PON1,
PON2, PON3, ASB4, DOCK8, DYNC1I1, SLC25A13, PPP1R9A, RASA4CP, SPDYE1, AA06, CCL2, CCL7, CCL11, KCNH4, GHDC, HCRT, SLC35G3, NLE1, RAD51D, FNDC8, KAT2A, HSPB9, RAB5C, DHX58, CCL8,
CCL13, NKIRAS2, RAD51L3-RFFL, RFFL, TUBG2, PLEKHH3, CCR10, MIR5010, TUBG1, TEFM, LINC00957, YKT6, POLM, MYL7, DBNL, AEBP1, MIR4649, POLD2, GCK, PGAM2, HSD17B1, ZNF830, SLFN12, CCT6B, SLFN5,
SLFN13, LIG3, NAGLU, RAMP2-AS1, RAMP2, CNTD1, WNK4, VPS25, COA3, CNP, DNAJC7, UNC45B, TMED4, DDX56, NPC1L1, CCL1, ZNF385C, ATP6V0A1, NBR2, CNTNAP1, PSMC3IP, COASY, MLX, CAMK2B, TENM1,
STAT5B, UBE2D4, POLR2J4, SLFN11, SLFN12L, SNORD7, SLFN14, PEX12, ODF4, DPRXP4, ADAP2, KRT14, KRT9, TMEM132E, KRT13, LINC00974, CAVIN1, STAT5A, KRTAP17-1, KRTAP16-1, TMEM132E-DT, RETREG3, SUZ12, SH3GL1P2, STAT3,
RND2, VAT1, PTGES3L, RPL27, RUNDC1, IFI35, MIR4733, RNF135, SH3GL1P1, BECN1, ODAD4, KLHL11, AARSD1, PTGES3L-AARSD1, LINC00671, AOC3, AOC2, G6PC1, AOC4P, PSME3, KRT19, KRT15, KLHL10, MIR193A, MIR4725,
MIR365B, TMEM98, KRT38, LOC100505782, KRT36, KRT31, KRT37, KRT35, KRT32, EZH1, KRT33A, NUDCD3, UBTF, TBC1D29P, ARGFXP2, LRRC37BP1, UTP6, SLC4A1, SPACA3, ACLY, NT5C3B, MIR4724, EIF1, ATXN7L3, TMUB2,
HROB, ASB16-AS1, ASB16, SLC25A39, RHOT1, PSMD11, CTTNBP2NL, GOSR1, MMP28, PGBDF, GAS2L2, RASL10B, AP2B1, SUZ12P1, CORO6, COPRS, TBXAS1, LRRC37B, P3H4, FKBP10, ITGA2B, GAST, GRN, FAM171A2, KRT42P,
KRT16, KRT17, GPATCH8, MIR632, ZNF207, RUNDC3A, ATAD5, CDK5R1, CCL23, HAP1, TAF15, LYZL6, RDM1, CCL5, ABHD15, TP53I13, GIT1, ANKRD13B, G6PC3, TMEM101, NAGS, LSM12, RAB11FIP4, OMG, CCL16,
CCL18, CCL14, EVI2B, JUP, MIR3184, MIR423, HDAC5, C17orf75, CRLF3, DHRS11, MRM1, KRT33B, CCL3, CCL15, CCL15-CCL14, TMEM106A, CCDC200, ZNHIT3, CD300LG, FAM215A, HEATR9, KRT20, PIGW, RHBDL3, PPY,
PYY, CPD, MIR2117, EVI2A, MYO19, FZD2

Low copy number (193):
STK3, PGM5P2, SLC9D1, MCUB, ZNF679, TAC1, CD99L2, CCN4, CRPPA, NOM1, EXOG, NUP205, TCP10L2, DEFA4, GOLGA7B, CRTAC1, LINC00965, MIR548I3, FGF20, USP17L4, USP17L3, USP17L8, USP17L1, ZNF705G, SFRP5,
ZFYVE27, EXOC6B, FAM86B2, CNOT7, ZDHHC2, NAT2, INTS10, LZTS1, LPL, LZTS1-AS1, ATP6V1B2, VPS37A, LOC100128993, FGL1, SH2D4A, EPB41L4B, LOC286114, TDH, SLC35G5, MIR383, FAM66B, CLDN23, LINC00208, MIR4660, PPP1R3B,
ERI1, DEFA3, VIRMA, SLC18A1, NAT1, PCM1, PDGFRL, ASAH1, XPO7, NPM2, FGF17, DOK2, SFTPC, GFRA2, MIR320A, LGI3, POLR3D, REEP4, PHYHIP, SORBS3, C8orf58, PDLIM2, BIN3-IT1, PIWIL2, KCTD20,
MIR598, MIR1322, MIR597, MIR124-1, MIR124-1HG, DEFA5, CCZ1, DEFB135, NEIL2, SETMAR, FAM167A-AS1, HR, NUDT18, DMTN, SOX7, MTMR9, FAM86B3P, C8orf74, LONRF1, MIR3926-2, MIR3926-1, RPH3AL, C8orf48, DEFB134, PRAG1,
TNKS, GATA4, DEFB136, EGR3, BMP1, FHIP2B, PSMG4, MSR1, MIR4659A, MIR4659B, GS1-24F4.2, LOC100287015, STAG3L3, NCF1B, GTF2IRD2P1, NSUN5P2, LOC541473, LOC157273, FAM66E, MFHAS1, CTSB, DEFA10P, CPA6, PPP3CC, SLC39A14,
DEFB1, AGPAT5, FAM90A10, FAM90A7, EYA1, PRSS55, OCLN, DEFA6, POM121, SPAG11A, LOC100506990, PINX1, XKR5, PEBP4, SLC7A2, BLK, MTUS1, DEFB4A, DEFB4B, TRMT9B, FDFT1, BIN3, DEFA1B, DEFA1, DEFT1P,
DEFT1P2, CCAR2, ZNF705B, KBTBD11, LOC286083, CCDC74B, MED15P9, TDRP, CLN8, MIR596, XKR6, CSGALNACT1, CTNND2, DMBT1, RP1L1, MTMR7, RIMBP2, FBXO25, ANGPT2, ZNF596, DLGAP2, TUSC3, ARHGEF10, PCSK5, PDPR,
LOC729732, FGF13, LOC645166, RPL23AP53, USP32P1, POTEF, FGF7P3, BEND3P3, CELA3A, FCGR1CP, MCPH1, KLHL13, DLC1, ERICH1, LOC642846, FAM167A, DHRS4L2, SDHAP1
